Organism: Homo sapiens
Source: miEAA, GO Annotations indirect mature

microRNAs (2):
- hsa-miR-186-5p
- hsa-miR-192-5p

microRNA set: negative regulation of phospholipase C-activating G protein-coupled receptor signaling pathway (GO:1900737)
